# SUMO activating enzyme complex

Organism: Homo sapiens
Source: Gene Ontology annotations
Aspect: cellular component
Evidence codes: IBA biological aspect of ancestor; IDA direct assay; IEA electronic annotation; IPI physical interaction

A conserved heterodimeric complex with SUMO activating enzyme activity.

Genes annotated directly (2):
- SAE1 (SUMO1 activating enzyme subunit 1): part of, IDA PMID:10187858; IDA PMID:15660128; IPI PMID:15660128; IDA PMID:20164921; 2 more
- UBA2 (ubiquitin like modifier activating enzyme 2): part of, IDA PMID:10187858; IDA PMID:15660128; IPI PMID:15660128; IDA PMID:20164921; 2 more

Identifier: GO:0031510
Synonyms: SAE; SUMO E1 activator enzyme complex
Parent terms: is a nuclear protein-containing complex; is a catalytic complex
